Gene set: pachytene region organization variant WBPhenotype:0001951
Species: Caenorhabditis elegans
Database: WormEnrichr library Phenotypes WormBase 2018
Set type: genes associated with a phenotype

Genes (266):
ima-3, his-61, eef-2, trcs-1, rpb-2, prp-19, hsp-4, ned-8, rpl-23, rplp-0, czw-1, his-68, rps-7, him-4, F26C11.3, rpl-3, glp-4, spg-7, atp-2, rps-14, cct-5, cap-1, sec-23, syf-1, pap-1,
Y54H5A.2, rog-1, gck-1, rps-27A, snr-5, erfa-1, mcm-6, R186.8, mek-2, tbg-1, snr-4, cct-4, arp-11, eef-1G, rho-1, csn-6, rpl-8, cmd-1, rpl-9, lsm-5, vha-11, rps-20, T07A9.14, rps-29, noca-1,
rps-10, cct-6, rpl-21, R186.3, tba-1, copd-1, snr-2, rpl-19, sftb-1, mrps-10, eif-2beta, pitp-1, pbs-3, kin-19, T26G10.1, rps-8, rpb-11, dlc-1, rpl-4, nspb-2, Y32G9B.1, hsp-1, F32D8.13, nspb-4, skp-1,
fasn-1, sna-3, kars-1, eif-2gamma, dgtr-1, eftu-2, uaf-2, rps-18, rpl-7, F32D8.5, vps-4, egg-3, ZC434.4, rpc-25, hel-1, srpa-68, sec-5, rps-26, mog-7, prp-38, rpl-10L, gld-2, F37C12.14, rpl-35, ran-1,
rpl-12, eif-2Bdelta, vtip-1, pars-1, his-57, fib-1, rps-16, C05C8.7, knl-2, mog-5, nspb-3, rpl-18A, dhc-1, cpsf-1, arf-1, bud-13, erfa-3, rpl-30, osgn-1, hrpr-1, Y48G8AL.7, tost-1, snr-7, let-607, rpt-5,
rpsa-1, rps-2, rps-6, timm-23, byn-1, lin-45, inx-9, gars-1, his-65, copb-2, rars-1, rps-17, rps-3A, rpl-24, dad-1, cars-1, ptc-2, cct-1, rpl-31, mpk-1, pcf-11, chs-1, ucr-1, nhr-112, rps-28,
snr-6, cal-6, inx-8, rpl-36A, ifg-1, ubq-2, rps-15, F38A1.8, vha-17, rrsr-1, C37C3.2, eif-1, hcp-3, ndab-2, rps-24, his-47, rpl-11.1, pab-1, rps-9, let-70, plrg-1, snr-1, lpd-2, cbp-1, rike-1,
rpl-18, rpl-7A, F45G2.8, smgl-1, dyn-1, rpl-22, syf-3, rpl-36, rpl-23A.2, rps-5, ect-2, rga-3, C14C11.4, iff-1, bcas-2, sec-16A.1, Y73B3A.18, rps-19, tads-1, ctps-1, cct-2, cct-7, pbs-7, fars-1, gld-1,
rps-21, dars-1, rps-12, nspb-1, grl-10, T01C3.11, trcs-2, col-131, eef-1A.1, rps-13, rpl-39, Y57E12AL.6, nars-1, F01G10.9, eif-3.C, prp-8, rpl-17, ani-2, mrpl-47, rps-11, rps-3, abcf-1, imb-3, lpin-1, rpl-26,
rpl-13, tomm-40, nspb-5, eif-3.I, rps-23, mup-4, inx-14, noah-2, rpl-10a, rpc-2, teg-4, rpl-6, ptc-1, rpl-14, Y54G2A.15, cars-2, pigb-1, rbx-1, egl-45, paa-1, cyc-2.1, nmy-2, hsp-90, rpl-5, rpl-15,
npp-10, copg-1, B0250.3, rme-8, C47G2.3, lars-1, oma-1, cct-8, nkb-1, ostb-1, atad-3, Y73B3A.9, eif-3.B, T11G6.5, F35C5.3, T02H6.3
